Disease: combined oxidative phosphorylation deficiency 10
Species: Drosophila melanogaster
Database: Alliance of Genome Resources disease annotations
Description: A combined oxidative phosphorylation deficiency characterized by hypertrophic cardiomyopathy and lactic acidosis that has material basis in homozygous or compound heterozygous mutation in the MTO1 gene on chromosome 6q13.
Identifier: DOID:0111480
Synonyms: COXPD10; infantile hypertrophic mitochondrial cardiomyopathy, and lactic acidosis; mitochondrial hypertrophic cardiomyopathy with lactic acidosis due to MTO1 deficiency; MTO1-RELATED CONDITION
Parent terms: is a autosomal recessive disease; is a combined oxidative phosphorylation deficiency
Evidence codes: IEA electronic annotation

Associated genes (1):
- CG4610 (uncharacterized protein): implicated via orthology, IEA based on MTO1 (Hsa)
